Organism: Homo sapiens
Source: miEAA, NPInter mature

microRNAs (3):
- hsa-miR-219a-5p
- hsa-miR-3184-3p
- hsa-miR-423-5p

microRNA set: CTB-107G13.1
